Organism: Arabidopsis thaliana
Source: Gene Ontology annotations
Aspect: biological process
Evidence codes: IBA biological aspect of ancestor

Genes annotated directly (3):
- KAT5 (peroxisomal 3-keto-acyl-CoA thiolase 2): involved in, IBA
- PKT4 (peroxisomal 3-ketoacyl-CoA thiolase 4): involved in, IBA
- PKT3 (peroxisomal 3-ketoacyl-CoA thiolase 3): involved in, IBA

GO term: phenylacetate catabolic process
The chemical reactions and pathways resulting in the breakdown of phenylacetate.
Identifier: GO:0010124
Synonyms: phenylacetate breakdown; phenylacetate catabolism; phenylacetate degradation
Parent terms: is a xenobiotic catabolic process; is a benzene-containing compound metabolic process; is a monocarboxylic acid catabolic process
